# BIOCARTA_CDC42RAC_PATHWAY

Organism: Homo sapiens
Source: MSigDB C2, Enrichment Map gene sets

Genes (8):
RAC1, PDGFRA, PIK3CA, PIK3R1, PAK1, WASL, RHOA, CDC42
